ZBED4 (zinc finger BED-type containing 4)
Homo sapiens, ChEA3 tissue library, circulatory

Content: genes co-expressed with the factor in samples of this tissue

Co-expressed genes (300):
CAMSAP1 RASA3 MYH9 SMCR8 MTOR PDCD11 PKN1 RPTOR SYNJ2 INTS5 MSN EIF4G1 EPHA2 PRDM10 URB2 DNAJC5 SMTN PLXNA2 AEN AP5B1 UBE3C EXOC2 RNF40 PALM2AKAP2 DGCR8
MCM3AP CTNNA1 IFFO2 SPHK1 TNFRSF10A CDC42BPB TLN1 ZFP92 XPO5 CAPN15 DDX31 ZBTB42 KLHL18 NUP98 AP3D1 LRRC8A CACTIN CDYL2 SPTBN2 RPAP1 POLR3A ZNF697 ATXN1L BRPF1 LRRC59
NOP14 NOTCH1 LRSAM1 MTCH1 PHRF1 ZNF646 SND1 RRP1B NPLOC4 IP6K1 MYO9B AARS2 MARS2 TNFRSF10B SCRIB ZZEF1 DHX37 GTF3C1 INO80 ITPR3 GCN1 ZNF79 ZNF71 ZBTB40 RNF31
FLNB CEP170B GEMIN5 HEATR1 GMEB2 FLNA DIDO1 PCDH1 LUZP1 CAD ZNF696 DPYSL4 SMG8 DYNC1H1 ARHGAP24 FARSA EGFL7 BCAR1 PISD ELF4 FBLIM1 SMG5 GDF15 GOLGA8H DNMBP
TRAPPC10 TRIO POGK HGS RAB11FIP5 TSSK5P PIEZO1 CCAR2 LAMB1 LIMK2 TENM3 TBC1D10B PFKP ELAC2 STX1A BCAN FLII TWNK GRIK4 CMTR1 ITGA5 IPPK MCAM SERPINE1 SIN3B
ARMC5 SEC14L1 CERK POLR1B CDH5 DNAJA3 EDC4 ZNF142 TTLL11 ALKBH1 KDM2B FBXL19 TJP2 ZNF282 RP11-331F4.4 NUP205 QRICH2 DPP9 PTPN1 PPP1R26 ARHGEF18 FAM171A1 ZKSCAN2 GAK RASIP1
YEATS2 LSG1 POLG MICALL1 DHX16 CTRB2 ULK3 KIF13B STRN4 CEP164 GIT1 KIFC3 UBE2O PEAR1 PGBD1 FBXL14 EHD4 MGLL NUP153 NPBWR1 AJUBA CTRB1 FERMT3 FOXO3B UPF1
ZFYVE26 UVRAG SUSD1 ULBP3 JADE3 ZNF319 PTTG1IP SLC17A9 RFLNA ZNF710 ZBED1 ZNF205 ZBTB49 YARS2 EIF4A1 CDK17 DHX30 L3MBTL2 PITRM1 BCR NR3C2 USP18 MYO5A CANX STYK1
FBXO28 RTEL1 ABCB11 HIRA ZNF316 TDRD7 GCC1 AMBRA1 REPIN1 ATXN7L3 TOP3A DHX38 DOCK4 ZNF512B DNM2 NECTIN2 SH2D3C TBC1D16 NOP9 TECTA CEP104 HELZ2 TRMT1 S1PR1 FSD1
STAB1 PLCB3 GPR161 ADAM15 TMEFF1 MON1A SH2B3 ARMC6 ZNFX1 TGFBRAP1 URB1 PTPRF TIGD5 ZCCHC18 CD274 SMARCA4 CHST2 EPHB2 TRRAP PPP1R18 ITPKC SMURF2P1 PWWP2B ITGB3 N4BP3
GPR75 SHISA5 CHD8 RNF133 VPS18 CLPB AC093724.2 HYAL2 PARP10 TUBB6 LARS2 MMS19 KIF1C ZXDA SLC37A1 ARHGEF28 PVR NFRKB MAP1S PINX1 VPS37C IFNA20P LRPPRC IL4I1 GTPBP1
AOC2 PPAN-P2RY11 PTK2 PARS2 SLC5A4 INTS1 BCL6B PTBP1 IRF2BP1 RP11-33O4.2 UNC45A FRMD4A ARHGAP29 CUZD1 INPP5E FADD SPINDOC AXIN1 TSSC4 ADPRS USP19 ZNF74 CDC37 WDR1 RP11-476C8.2
